Organism: Homo sapiens
Source: Harmonizome dataset HuGE Navigator Gene-Phenotype Associations
Set type: phenotype
Association: gene-phenotype associations by automated GWAS curation
Measurement: genetic association by text-mining

Genes (261):
ABCB1, ABL1, ACE, ACP1, ACVRL1, ADD3, AGT, ALDH2, APC, APEX1, APOE, AR, ARL11, ASXL1, ATM, ATP10A, ATP7B, AURKA, BAK1, BAX, BCL2, BCL6, BDNF, BID, BIRC2,
BLMH, BMP4, BMPR1A, BNC1, BRAF, BRCA1, BRCA2, BRF1, CACNA1S, CASP1, CBL, CBLB, CBX7, CCND1, CD44, CDH1, CDK2, CDK8, CDKN1A, CDKN1B, CDKN2A, CDKN2B, CDKN2B-AS1, CDKN2D, CEBPA,
CFTR, CHRNA5, COL11A1, COL4A1, COL4A2, COLCA1, COMT, CRKL, CTNNB1, CTTN, CYP1A1, CYP1A2, CYP1B1, CYP2B6, CYP2C19, CYP2D6, CYP2E1, DCC, DKK4, DLC1, DLEU1, DNMT3A, DROSHA, E2F5, EBF1,
EDN1, EFHC1, EFNA4, EFNB1, EGFR, ENAH, ENG, EPHB2, EPHX1, ERBB2, ERBB4, ERCC1, ERCC2, ERCC4, ERCC5, ERCC6, EZH2, FAM20C, FARP2, FBLN2, FGF10, FGF12, FGF3, FGF6, FGFR1,
FGFR3, FH, FLT1, FLT3, FOLH1, FOXC1, FOXF2, FPGS, GATA4, GCH1, GEMIN4, GGH, GHRHR, GJB2, GLI3, GSTA1, GSTA2, GSTM1, GSTP1, GSTT1, HFE, HLX, HOMER2, HYKK, HYLS1,
IDH1, IDH2, IFNG, IGH, IKZF1, IL10, IL12B, IL2, INSIG2, IRF4, IRF6, JAG2, JAK2, KCNA2, KCNH1, KCNK2, KIT, KLK3, KMT2A, KRAS, LBR, LMNA, LMX1B, LRRK2, LZTS1,
MDM2, MECP2, MED12, MEP1A, MGA, MIR16-1, MIR29B2, MIR29C, MME, MPG, MPO, MTA1, MTHFR, MTR, MUTYH, MVP, MYC, MYNN, MYOG, NAIP, NAT1, NAT2, NBN, NCAM1, NDE1,
NFKB1, NIPA2, NLRP2, NOTCH1, NOTCH3, NPM1, NQO1, NRAS, NTAN1, NTRK2, OGG1, P2RX7, PAK1, PAN3, PARP1, PARP4, PCSK9, PDGFA, PIK3CA, PLA2G5, POGLUT1, POU2AF3, PPP2R2A, PRKD2, PSORS1C2,
PTEN, PTK2, PTP4A3, PTPN11, PTPN22, PTPRS, RAB27A, RAD23B, RAD51, RAG1, RASA1, RB1, RFC1, RGS1, RHAG, RICTOR, RNASEL, RNF139, RUNX1, S100A3, SETBP1, SGCE, SHANK3, SLC25A27, SLC46A1,
SLCO3A1, SMARCB1, SNAI2, SOD2, SOX7, SPRED1, SRSF2, ST8SIA2, SULF1, TAOK2, TBL1XR1, TBX1, TET2, TLR4, TNC, TNFRSF13B, TNFRSF21, TOP2A, TP53, TPH1, TRAF3, TRIM29, TRIO, TUSC3, TWIST1,
UBE3A, USP17L2, VEGFA, WNT7A, WT1, XPA, XPC, XRCC1, XRCC2, XRCC3, ZFHX4

Gene set: Chromosome Aberrations
